GO term: replication-born double-strand break repair via sister chromatid exchange
Species: Homo sapiens
Database: Gene Ontology annotations
Description: The repair of a replication-born double-strand DNA break in which the DNA molecule is repaired using the homologous sequence of the sister chromatid which serves as a template to repair the breaks.
Identifier: GO:1990414
Synonyms: replication-born DSB repair by SCE
Parent terms: is a double-strand break repair via homologous recombination
Aspect: biological process
Evidence codes: IBA biological aspect of ancestor

Genes annotated directly: involved in, IBA (4):
- FANCB (FA complementation group B)
- RAD21 (RAD21 cohesin complex component)
- NIPBL (NIPBL cohesin loading factor)
- RAD21L1 (RAD21 cohesin complex component like 1)
